microRNA set: GO0021797 forebrain anterior posterior pattern specification
Species: Homo sapiens
Database: miEAA, miRWalk GO mature

microRNAs (11):
hsa-let-7e hsa-let-7e-5p hsa-miR-10b-5p hsa-miR-122-5p hsa-miR-320a-3p hsa-miR-320c hsa-miR-335-5p hsa-miR-34a-5p hsa-miR-484 hsa-miR-769-3p hsa-miR-92a-3p
